# spermatogenic failure 26

Organism: Homo sapiens
Source: GenCC gene-disease validity submissions

Genes (1):
- TSGA10 (testis specific 10): limited (unknown, Labcorp Genetics (formerly Invitae)) PMID:282592 PMID:28905369

Identifier: MONDO:0054730
